GO term: mannose-6-phosphate isomerase activity
Species: Rattus norvegicus
Database: Gene Ontology annotations
Description: Catalysis of the reaction: D-mannose 6-phosphate = D-fructose 6-phosphate.
Identifier: GO:0004476
Parent terms: is a intramolecular oxidoreductase activity, interconverting aldoses and ketoses
Aspect: molecular function
Evidence codes: IBA biological aspect of ancestor; IEA electronic annotation; ISO sequence orthology; ISS sequence or structural similarity

Genes annotated directly (1):
- Mpi (mannose phosphate isomerase): enables, IEA; ISS; IBA; ISO
